Transcription factor: RFX8 (regulatory factor X8)
Species: Homo sapiens
Database: ChEA3 tissue library, lung
Content: genes co-expressed with the factor in samples of this tissue

Co-expressed genes (300):
VEGFC, MMP14, WNT5B, RGMB, NT5E, ITGA5, SEMA7A, SCG5, PANX1, FAM114A1, GPR176, FN1, CORO2B, TMEM158, APCDD1L, FAP, DKK3, TMEM200A, KCNMA1, FST, MMP3, HTRA1, ZNF804A, FRMD6, LOX,
SYDE1, CLMP, XYLT1, CDCP1, COL6A2, FAM180A, MXRA8, PCDHGC5, MICAL2, HAS2, SCARA3, COL6A3, UCN2, CEP170, PRRX1, BIRC2, TIMP1, FOXL1, SERPINE1, ANTXR2, FGF5, P3H3, SRPX, LTBP1, TRAM2,
GREM1, ADAM19, SLC39A13, LOXL1, STC1, POGLUT3, FAM20C, AC008522.1, TPM4, FNDC4, ATP8B2, SCARF2, ANO10, EVA1B, DOK5, SMTN, SH3BP5L, OSTN, PEA15, ARSJ, FLNC, MAP4K4, ITGA2, EXT1, CSPG4,
WNT5A, PRRX2, IL11, EPG5, MMP2, WLS, EFEMP2, MARVELD1, CSDC2, ADAMTS2, FIBCD1, E2F7, ADAM12, MFGE8, AK5, TAGLN, COL12A1, GFPT2, LCE3A, VIM, TIMP2, SYNJ2, FBN1, COL6A1, SUSD5,
RAB3B, TUBB6, FGF2, TPBG, SNX9, MARCHF4, EIF2AK4, SEPTIN11, ITGB1, PARVA, CALU, CLIP2, TWIST2, VASN, GPX8, MAP1A, SGCB, ADAMTSL1, COL1A1, ATP2B4, RAB23, ZBTB47, GNA12, TPST1, CLIP3,
RECK, NID2, LCE2A, HOXB6, EMILIN1, ANXA6, LARP6, EHD2, F2R, PDLIM7, SLC17A9, KIF7, SHANK1, MRC2, CNTNAP1, CTHRC1, AC108463.2, FOXD1, CAVIN1, NES, SMURF2, GAS6, RAI14, PLOD3, HMGA2,
LRRC15, RP11-454L9.2, BACE1, ANXA5, NPR2, CCDC85B, ELK3, SSC5D, FHOD3, RP11-474D14.2, FMN2, RASSF8, SPOCD1, CNRIP1, KLHL5, CHPF2, CCDC71L, RP11-87N3.6, NTF3, CALD1, GALNT5, RAB11FIP5, PDGFRA, SEC24D, MMP1,
LCE2C, COL16A1, PALM2AKAP2, PLOD1, CHRM2, LTBP2, PDCD1LG2, THBS1, MGAT5, CORO1C, CNIH3, MT1L, ARMCX2, UACA, CTD-2228K2.1, PCDHGB5, NRP1, PPP1R18, RTL8C, IKBIP, SLC2A10, SPOCK1, TSLIG3A, KIRREL1, CTD-2027G2.1,
MAGED4B, TBX2, MAP4, STEAP3, CTD-2666L21.3, PRDM8, ABLIM3, CLIC4, MRAS, SCN9A, ZNF697, KDELR3, RP11-566F5.1, DDR2, TMTC1, ATP13A3, RP11-1166P10.1, RASA1, ANPEP, AC013461.1, RHBDF1, BCAR1, COL1A2, AC009237.17, AC009238.7,
DRAP1, SACS, TRPA1, PHLDA1, MT2A, CD248, RPL7AP28, ARF4, PKD2, DNAJB5, NLRP10, CD44, ADAMTS6, PDCL3P6, CCIN, POFUT2, TLN1, PSMD2, ARHGDIA, B3GNT9, RP11-689E3.2, PXDN, ECM1, SH3RF3, HSPB7,
GREM2, ARSI, LOXL2, EVC, DIRAS1, FGFR1, TPM2, ANO4, DCTN1, SERPINH1, MTND2P38, RP1-290F12.3, DLG4, TICAM2, HOMER3, SRM, SNAI2, GPSM1, AC073621.2, SHISAL1, FKBP10, RPS12P2, AC006335.2, IFNWP19, ARSB,
ARHGEF40, GABRB1, CDK15, HSPB2, FSTL1, RP11-466G12.2, PCDHGA7, PLIN3, ADGRA2, TNFRSF11B, SGIP1, HTR7, RP1-52J10.9, CERCAM, LGALS1, BDKRB1, FRMD4A, TWSG1, PLPP4, PCOLCE, SMPD1, TTYH3, CKAP4, RASA3, ACTN1
